nh2
Homo sapiens, Harmonizome dataset GeneRIF Biological Term Annotations

Set type: biological term
Association: gene-biological term associations from literature-supported statements describing functions of genes
Measurement: association by literature curation

Genes (23):
- ALB (albumin)
- AR (androgen receptor)
- BAX (BCL2 associated X, apoptosis regulator)
- BST2 (bone marrow stromal cell antigen 2)
- CDKN1A (cyclin dependent kinase inhibitor 1A)
- CNGB3 (cyclic nucleotide gated channel subunit beta 3)
- CREB3L1 (cAMP responsive element binding protein 3 like 1)
- CRYAB (crystallin alpha B)
- CTNND1 (catenin delta 1)
- GOLGA3 (golgin A3)
- KCNN4 (potassium calcium-activated channel subfamily N member 4)
- MAPK6 (mitogen-activated protein kinase 6)
- MAPK8 (mitogen-activated protein kinase 8)
- P2RY4 (pyrimidinergic receptor P2Y4)
- PA2G4 (proliferation-associated 2G4)
- RUMY1 (regulator of UNG2 and MKLN1 interacting yippee protein 1)
- SLC23A2 (solute carrier family 23 member 2)
- SLC4A1 (solute carrier family 4 member 1 (Diego blood group))
- SLC6A2 (solute carrier family 6 member 2)
- SPAG9 (sperm associated antigen 9)
- STX1A (syntaxin 1A)
- TLR2 (toll like receptor 2)
- TOP1 (DNA topoisomerase I)
